PMC5752532-oncotarget-08-109436-s005.xlsx-Up-Blood 2
Homo sapiens, Enrichr library Rummagene signatures

Study: PMC5752532
Set type: gene sets mined from supplementary tables of open-access papers
Resource: https://rummagene.com/

Labelled up (12):
- ARL6IP1 (ARL6 interacting reticulophagy regulator 1)
- TRIP13 (thyroid hormone receptor interactor 13)
- TEX10 (testis expressed 10)
- DDX11 (DEAD/H-box helicase 11)
- DDX12P (DEAD/H-box helicase 12, pseudogene)
- FOXM1 (forkhead box M1)
- RAD1 (RAD1 checkpoint DNA exonuclease)
- AARS1 (alanyl-tRNA synthetase 1)
- DDX11L8 (DEAD/H-box helicase 11 like 8 (pseudogene))
- CDK1 (cyclin dependent kinase 1)
- NCAPG2 (non-SMC condensin II complex subunit G2)
- RNPS1 (RNA binding protein with serine rich domain 1)
